PMC6684323-NIHMS1532201-supplement-Table S6.xlsx-LPS-Sup Table 6C Delta PVE Among PopDE Genes LPS PopDE FDR 0 2 IRF6
Homo sapiens, Enrichr library Rummagene transcription factors

Study: PMC6684323
Set type: gene sets mined from supplementary tables of open-access papers
Resource: https://rummagene.com/

Genes (1789):
LIMD1, CEBPD, IKBKB, ADSL, POGLUT3, NOC4L, ABCF3, ARHGAP11A, TENT5C, WDR3, TBC1D19, DNAJC6, TRERF1, ZBTB7B, ESR2, NQO1, B3GAT1, SUPT5H, RHCE, POLR3H, LILRB5, BANK1, USP28, PTMS, RFFL,
HEG1, DCAF13, YJEFN3, PHTF2, ACAP1, CLIC3, TIA1, TFAP4, PDE5A, KCTD17, ATG9B, SUSD1, DGLUCY, CXCL16, IFT27, H3-5, LAMC1, CASP7, CYTH3, PPP1R16B, AFAP1L2, ZNF735, GPR157, MAMDC4, RAB3IP,
PRF1, IFT140, IL18BP, HOXB4, P2RX1, ZBTB1, IL6ST, CD55, WIPF1, APOL3, SLC37A3, CD86, SLC12A8, RXYLT1, SIRPA, NPEPL1, SLC25A42, APOBEC3D, TAPBP, FLRT2, TSHZ3, RTCA, PPA1, XAB2, COTL1,
MAML3, TARS3, GALNT2, GGH, NUCB2, SCIMP, DOP1A, SAMD3, CCT4, CBLB, PIGV, TCTN2, FSCN1, TIPARP, GRSF1, DNAJC13, CREB3L2, TJP2, PMM1, GPSM2, GFI1, PCBP4, GNPDA1, MRTO4, EEF1B2,
MLKL, IFNGR1, SLC25A28, CLN6, PHPT1, NHP2, DOCK8, ARAP2, CHD1L, MED25, CNPPD1, FZD6, SMIM19, DYRK1A, FASTKD3, BASP1, SLCO3A1, GPA33, CERS4, ID3, PTK2, CNOT12, SLC12A9, CCNF, ZSCAN18,
RUBCNL, MIB2, ADORA2B, FGD2, GBP5, MRPL10, SLC7A8, DOK3, CSF1, GATA2, PTPN22, DCAF6, FBP1, CSTA, CNDP2, TRNT1, CTNND1, GPR141, PTPRO, CD300A, SAP30, ADCK2, APOL2, DLGAP4, ZNF266,
FBXO10, FAM78A, TPGS2, MMD, TTC24, CERS6, KIF20B, LPAR5, MAP2K2, CEP128, SNRNP25, ANO10, ADAMTS7, NOP16, ZEB2, GEMIN6, SLC44A1, FADS3, DUS2, TRAF4, SIDT1, PYCR1, DLD, USP44, ZNF496,
KRABD5, PCDH12, GPT2, SLC14A1, SNAP47, SEMA3C, TXNRD1, CABLES2, HPGD, FBXO44, MSANTD3, SIPA1, BORCS5, SPECC1, CDC42, DDX24, ARHGAP24, DHX16, RNF149, ITGA6, ECT2, TFEB, ST3GAL5, GGTLC1, PDZD8,
PSMD9, WDFY1, ZBED3, SINHCAF, ST6GAL1, OGFR, PASK, ALKBH2, FPGT, NIT1, H1-0, TLR6, CD19, DNASE2, GRAMD1C, IRS2, PLK4, GDPD5, UVRAG, LAD1, CCDC88B, ZFHX3, ZKSCAN2, DNPH1, PPP2R5B,
FKBP1A, GPR55, BCL11A, ZIK1, CDC14C, CACNB1, POFUT3, SYTL3, RNF4, WNT7A, PTGFRN, GADD45A, SDHA, PDCD5, NDC80, PRMT5, VPS37B, BTF3L4, SLC25A23, PTK2B, CGAS, RHD, PROK2, SESTD1, DPEP2,
SH2D2A, NUP155, APOL1, APOBEC3B, ATP9A, EPOR, B3GNT5, ASB2, JAKMIP1, FEM1C, BST2, P2RY6, STXBP1, NME1, PEBP1, FKBP1C, THOC3, HLA-DRB1, KATNIP, FCSK, CHRNB1, WWP2, STMP1, FCGR2C, XPNPEP1,
FEZ1, MFSD12, AKR1C1, APBB1IP, DNAJC3, CATSPER2, BMP2K, SESN1, ALDH18A1, GTF2F1, PPP2R2B, MATK, SNX29, ORMDL1, RIC8A, WARS1, SHISA5, DDX12P, CD84, MTA2, ZBTB38, KLHDC7B, LRRC47, LRRC56, LAPTM5,
ADD2, TNFRSF18, GBP3, STX16, TRAPPC6B, ZNF821, TAF5, NUDT12, MCRIP2, COLQ, SEH1L, NAIF1, CNNM4, ATP1A3, CYB5A, STAG3, CST7, TSEN54, LILRA3, APOBEC3F, ZNF775, POU6F1, GABARAPL3, WDR41, FBXW7,
THRA, FANCG, KIAA0753, FABP5, SELENOO, CDK10, CCR7, TRMT11, RABL6, QPCTL, TRIM41, KIAA1671, CXCR6, PMVK, IL12RB2, TSTD1, SETX, NUAK2, ZC2HC1A, CCDC30, PAX8, CCT2, SIRT7, CAMTA2, CEP72,
RPS3A, ARHGAP30, TMEM140, B3GALT2, ETFB, GRAP2, TNFRSF13B, TRPV3, KANK1, ME1, MAF, SLC10A7, MRPS35, CD9, SHC1, ICOSLG, UBR7, ZHX2, RAP2B, ZMYND15, RPL22, PRKAR1B, MRPL15, HEXIM1, CA2,
ELOF1, IL4R, SLC26A6, SHQ1, CDC42BPB, MERTK, FAM229A, NLRP7, DRG2, COMMD4, NAT14, FHIP2A, ZNF354C, APOBEC3G, VPS8, DIAPH1, LRRC37B, CCDC157, OPTN, SLAMF6, TMBIM1, TMA16, ACTA2, LYST, IQGAP2,
PTGER4, ULK2, VPS13C, CPEB2, A2M, PTP4A2, LIMS1, LSR, RCL1, PTGS1, SLC2A8, SLC1A7, GLIPR1, SIRT5, PRC1, TTLL3, OSBPL2, PSMB9, TCF4, TSPAN4, CD70, AUTS2, DOCK10, SAP30L, TMEM79,
ALKBH4, RNF38, LRRC37A, VGLL4, YEATS4, MPEG1, RPS24, RGS2, CMIP, RAB34, PTK7, PROCR, CSF2RB, NAA35, PYCARD, SRD5A3, MOB1B, TPD52, MARK4, CCNA2, TRIM38, C5AR1, CTSK, BCL9, METTL25B,
MAN2A1, PKP4, GSTM4, P2RX4, BLOC1S1, LILRA4, CALHM2, TMEM86B, TOP1MT, GALNT6, GSTM5, ANKRD50, FDXR, TSPYL5, IL17RB, HS3ST3B1, COL5A3, LARP4B, CKAP2, ALKBH8, MRAS, EXOC4, TADA2B, ALKBH6, TSHZ1,
MTAP, MIX23, ZNF486, SHKBP1, YWHAH, HNRNPUL2, DUSP4, GOLM1, BRAT1, TFPT, NAP1L4, PPP1R13L, CXCL1, IL7, ITGB5, MGAT5B, RNF25, SCLT1, PRSS23, SLC22A23, RANGAP1, CR2, TFR2, E2F6, SLFN13,
TAF8, FBXL19, GSDMD, TC2N, MAPK11, CCL28, ZCCHC7, MOB2, CD200, SUMF1, SAMD10, PSD3, POP7, ZNF653, URB1, CREM, WWC2, MFGE8, BTBD19, RASSF7, PABPC1L, PHLDA1, GGA3, CKAP4, NIPAL3,
XRN1, CASC3, UPB1, PARP8, VPS54, AFMID, PDCD7, NAF1, MS4A1, POLR2D, SLC11A1, MSH2, ARHGAP32, ZBTB49, TMEM222, UTP25, NAV1, PHKB, SLFN12L, CREG1, MAP3K10, TMEM138, CEP83, OAF, TCTN1,
USB1, CNOT9, CDK5R1, MTF2, MTERF4, EEPD1, SLC15A2, RDH11, MGLL, SKAP2, GPAT3, TMEM109, PLXNA1, PIK3R3, CD8A, HERPUD2, MAFF, HOXB3, TUBG2, RAB27A, INPP5F, NUMBL, ATG12, LIMK1, FGL2,
ATIC, TESC, NDUFB9, STX3, VPS45, PIGN, EXD2, NABP2, TBC1D20, PYGL, CYP2D7, PPM1N, SPINT1, FBXO6, SUCO, RASAL3, RFX3, DESI1, ESS2, TRIM16, KIF19, SORT1, RHOBTB2, PUM3, VAV3,
CD79B, RIOX2, RIOK3, DCTN3, ATAD2, TFB1M, UBE2E2, GJB2, PPP2R5A, ARHGAP18, PCSK7, TMEM156, CLDN15, CBLL1, ARL4C, TRIM26, ZFP1, EPM2A, HDAC4, RPL9, KIF13A, IGFLR1, DUSP8, RGMB, NREP,
RASGRP1, PAF1, ARB2A, GNAI2, FANCL, LGMN, HSDL2, CHEK2, CTSC, CD14, RABL3, TEX10, YPEL3, AMD1, DBNL, FLYWCH1, AKNA, GSTM1, SIPA1L2, CLINT1, SELL, MIDN, NTNG2, CYP2S1, SNX29P2,
ACVR2A, GBGT1, NUDT13, FXYD7, RYR1, QPCT, ATXN10, CATSPERB, SMARCD2, LHPP, SYNPO, SQLE, OSBPL7, PGS1, SELENON, CSRNP2, LRRC8C, TPRG1, TMEM14C, CNR2, SPHK2, ANP32E, IFI27L1, TMEM80, LMO2,
CSTPP1, EHMT2, ACSM3, JPT1, UXS1, PID1, ZFP90, PARP10, SETD7, THBS1, ANGPTL6, SBF2, TSPAN3, CCDC146, ACLY, POLR1B, PSTPIP1, ZNF518B, SART3, ABHD17A, KIF11, MFSD11, TOGARAM2, ZSWIM4, AUH,
PSAT1, JAK2, CBR1, MICB, DPYSL3, NFKB1, YES1, GABARAPL1, SLC66A2, SMIM7, TOPBP1, SFT2D2, PRKRIP1, TBX19, PPP2R2D, RUNX3, CD79A, ALOX15B, EPS15, GGT2P, RPL13, CD2BP2, NUDT4, MICALL2, BZW2,
MSANTD4, HK3, ALDH3A2, DNTTIP2, ARF6, CCDC152, ZC3H3, TMCO4, TSHZ2, TFPI, CLSTN1, ADGRG1, ZFYVE1, CACUL1, NR4A2, FSTL3, MCOLN2, FCRL6, ANAPC4, FARP2, COG7, LRP6, ZDHHC16, TSEN15, HIC1,
EOGT, SLA, TBC1D30, CENPH, FAM111A, PTPN18, HPS3, ZNF385A, CDKN2D, SERTAD3, IMMP2L, TERF1, ZNF853, GAB1, CYREN, LTK, ERMP1, IL1R1, TTC38, HOMER1, MAP4K3, SIAH1, ZNF239, ATP10D, ANKRD55,
MGME1, IPO11, RSBN1L, NR4A3, LILRB2, TMEM14DP, KCTD15, INPP5D, RUBCN, RNF130, SETBP1, EZR, LPAR1, PDE9A, CALCOCO2, ABHD4, SLC1A5, ITCH, CPNE2, BTN2A1, ZDHHC21, GUK1, ORC3, PTPRN2, TAGLN,
TSEN2, SPDL1, GALNT10, SP140, FCGR2B, CRIM1, ZNF722, SLC7A1, RBM22, NARS2, RAB11FIP5, SHF, GIPR, CHTF18, F2R, HIRA, TRIM46, APLP2, NFE2L2, PPIA, PLCB1, GBP2, ARHGAP25, TCEA3, MVP,
WDR43, MACROH2A2, GRK5, SLC71A2, RASSF2, TMEM273, GDAP1, HLA-DRB5, METTL22, HMBOX1, TIFA, GPX1, TBC1D8, NNT, SAMD12, ARHGAP33, CARNS1, PURA, PCSK5, SCAMP2, HBD, ELMO3, GNPDA2, LY9, EI24,
MNDA, RMDN3, UHRF2, LPCAT1, PSMB8, CENPK, HSD17B12, KATNB1, UMPS, MARCKSL1, AGFG2, TNFRSF11A, WDR55, MIA3, CENPT, PDLIM1, HFE, PIP4P1, BTN2A2, NRDC, SLC25A29, GSR, RAB11FIP4, ZDHHC23, HMBS,
G0S2, NKG7, SOCS2, CCL22, SEPHS2, TRIB2, BEND4, EPB41L3, LRIG1, LRRC37A3, INTS7, AURKA, STAT2, HIPK2, DENND1B, CXCL2, CXXC5, F2RL1, GPR183, MADD, CREBZF, EOMES, MIPEP, IGHMBP2, GPATCH1,
CTBP1, ZNF880, TAP1, LY75-CD302, DAPP1, UNC45A, SDC2, RDH13, USP42, WDR12, METTL13, MYO15B, KLHL18, PTPN6, TXK, TSPAN13, WSB1, MRC2, FOXP4, C1QBP, FOXP1, TGFBR2, CLMN, SPAG16, SAV1,
NDE1, TESK2, SENP5, NAPG, IQCE, ATP6V1E2, HSD17B1, METAP1D, MYO1E, VCAN, SERPINB6, PFN2, ATG4D, DNAAF5, DHCR7, LAPTM4B, TMEM44, GLB1L3, DNAJC1, HGSNAT, IRF1, FCGR2A, PAWR, CLIP1, IFNLR1,
VCPIP1, TTYH2, IVD, INPP4B, VAC14, LILRA1, STIM2, MAP4K5, ADGRG5, INO80E, LATS2, GPR162, MINDY3, NFATC2, PAOX, RPP40, UQCC2, DOCK7, TIMP2, BCL7A, MAP1B, RABEP2, IL6R, ABCC4, WDR83OS,
ACSL6, IL12RB1, SERPINF1, FXN, IFRD2, CDC16, CBX8, ACBD5, CADM1, ZFP36L1, SDK2, EXOC8, SLC1A2, NBEAL2, FCRL5, MAN1B1, TNFSF12-TNFSF13, VPS33A, ZNF562, H3-3A, CTSO, DERL1, STAM, TPM4, MGST1,
ZFP37, SLC16A1, MCTP2, CASP1, PC, RDH10, SPOPL, TTF1, VILL, LILRA2, HPS1, NPM3, LYPLA1, WEE1, FBXO7, EBPL, ADAMTS6, DDX51, ALOX5, EEA1, PMP22, NADSYN1, HACL1, C1GALT1, FOXO3,
SLC16A10, ZBTB10, SERPINB8, ADGRE2, DAPK2, CTBP2, WRAP73, FAH, FLT3LG, SERPING1, FH, PLEKHF1, DGKQ, MTG2, TSC22D1, TNFSF12, DCLRE1C, INPP5A, DTWD1, GNAL, BTBD3, COQ3, PIP4K2A, KLHL29, ZFYVE28,
SPIB, SIRT2, SNX20, RETREG2, TWNK, ITPRIPL1, HBB, GDE1, FABP5P3, CD83, TAPBPL, ADAMTS10, VPS26B, RAPGEFL1, POLR2G, JPT2, ATP6V1A, CD36, SH3RF3, ARMC9, NFKBID, GALNT3, EPB41L4A, BMAL2, OSBPL11,
IL24, NUP93, HSPA14, DDX11, MATCAP1, ALDH5A1, CEP104, ANKRD13A, LMNTD2, HDHD2, RABGGTA, TMEM107, FASTKD2, PTGR1, VAT1, NET1, TBC1D10B, IFI27, CCDC88A, TFAM, MICA, PIK3R1, CLK3, TIMP3, FBXO2,
AHR, HECTD3, TMEM168, FAM169A, LILRB1, CCDC159, IRF3, PLAU, CAPN1, PPP6R1, FBXW4, PPM1L, CYB561D2, ZMYM5, FGD4, LYL1, TEP1, OGFOD3, G3BP1, NOP14, METTL21A, RRS1, USP48, WASHC5, ADGRE5,
MIOS, SLC8A1, MBD1, MXD4, TKFC, PARP14, KIF21A, CPNE5, UCP2, SSBP2, RFX2, REC8, NCAPH2, MAPRE2, CLEC2D, INSR, KLF11, SMAD1, RNF166, DYRK1B, LYSMD1, TM2D2, KIF22, RASAL1, DTD2,
GCFC2, A4GALT, ADH5, SLC25A1, ZNF566, APOL6, SPSB2, PLXNB2, TCL1A, ANKEF1, PPBP, GNL3, GAS2L1, DENND5B, TMEM14EP, USF1, AKR1B1, EFHD2, HLA-DOB, CARM1, SPACDR, THNSL1, PPP3CA, PARP9, ZBTB46,
CXCL5, TMEM179B, RPS6, IL21R, PLEKHG1, CD160, EXOC2, FCRL3, NXF1, LIG1, ADI1, CD2, HOMER2, TRDMT1, SEMA4B, DPYD, SKIC2, RTF1, MFHAS1, RFNG, MIDEAS, TMEM123, NEK4, CRYZ, APMAP,
TULP4, HLA-DRB4, MYO6, CD180, PROCA1, SOS1, MYBL1, EREG, SLFN11, PLXDC2, GLB1L2, SIGLEC5, GFM1, NLRP2, CLNS1A, SAMD4A, VASH1, FGD6, GZMH, CARD11, ODF2L, IRAK2, GGT1, SPOUT1, SMOX,
TRPS1, RPL29, PAK1IP1, APEH, LSP1, MAST2, PLEKHJ1, SYNGR3, NAA50, FBN1, WDR83, PARP12, CRYBG2, RGS3, ZNF683, HDGFL3, PIGL, MZT2B, STARD5, RRP15, ATF6B, VDR, CINP, TRUB1, TERF2IP,
NOD2, COQ8B, ANKRD42, KIF1C, ECSIT, COL4A4, PFAS, SMIM8, DNAJC17, WWP1, BMI1, ZNF22, TRIM16L, SLC37A2, PPP1R26, PITPNM2, RFLNB, LGALS8, EPHB6, NIBAN3, DNMBP, MET, TXNDC11, RPS6KB2, NIFK,
MPZL1, RBM15, LAG3, SKA2, ZFP28, USP33, LPL, MARS2, PHACTR1, MAP3K4, SCFD2, THEMIS, CYBC1, NXPE3, FCRLA, CDC14B, POLM, WDCP, GNG7, CTTNBP2NL, ZNF606, ENTPD1, RAB29, LCAT, TMEM163,
LANCL2, KIT, C3, TCF25, BTN2A3P, LIMS2, TIAM2, TANGO2, ADAM8, MAN2B2, ALDH2, STARD4, DCHS1, PANK2, SP140L, MAP3K12, CDHR1, EPB41L2, TRIM11, SP4, NT5DC2, ADCY9, NRIP1, BAIAP2, UBR2,
ZFPL1, PTGR3, SRPK2, NDUFA12, WDR37, TIMCC, VPS33B, EVA1C, DPH6, DDX11L8, RNF213, SPRED2, DGKE, SLC38A12, FBXO25, TEC, TFEC, JAG1, PSMB10, ODF2, B3GALT6, TMEM175, PDGFD, THOP1, UBE2Z,
NLN, ABHD16A, CCDC154, CUZD1, GBF1, PDE8A, NOTCH3, RHOB, MAPK13, POGLUT1, LAMP3, CCDC6, TRPV2, ARPC5L, GNAQ, PUSL1, BLK, AKR1C2, GEMIN5, GART, PRX, RUNX1, DST, PLAGL1, EIF4G3,
GALM, ITGB8, CD300LB, TERF2, HCFC2, PTPRF, SSBP4, RIPK1, SLC40A1, KLC1, CDCA7, STX8, ARAP3, UBA7, CLCC1, STAT1, HS1BP3, UST, FZR1, GTPBP1, IRAG2, TRAF3IP2, HS3ST1, TCF3, PATL2,
RNASE6, L3MBTL2, CLN5, SERPINI1, NMT1, DHTKD1, WDR7, ABCC3, CIB1, GCLC, STAMBP, RPIA, SLC51A, EPN2, NAB1, ADO, SMAGP, IPO5, ZNF296, PTPN7, ITGAL, JAM3, STMN1, CELSR1, ACTN4,
P3H3, SLC20A2, VSIG10L, PALLD, NPDC1, OGFRL1, GGA2, PCYT1A, GANC, BAK1, DOK2, SNAPC1, ERP29, TSPAN17, SASH1, SLC7A11, SDR42E1, POLR3GL, INPP1, NIPSNAP2, FBF1, ATP6V0D1, ADD1, TBX21, BIRC3,
SMAP1, SOCS6, TFCP2, DCAF11, CHURC1, COMMD3-BMI1, CBLL2, AP2B1, MED29, TMED4, OGDH, OAZ2, TBCD, SFXN4, MGAT3, TEPSIN, RMC1, RNASEH2A, FAS, TRIM69, OXNAD1, MGAT5, PPM1K, ZNF354B, GBP1,
RNASEL, RNF103-CHMP3, SVIL, ARHGAP10, PTER, TOX, NMRAL1, LMBR1, TATDN1, MBOAT1, PARP3, VTI1A, NBEA, SLC25A35, TCF7L2, RNF19A, ADD3, SDHAF3, SPRED1, MR1, SNX2, AP1S3, KLRG1, TOMM34, FCER2,
IRF9, SUGP1, GNB1L, TARS2, UCP3, FARSB, AP4S1, ANKS6, GCSAM, ZNF335, PIH1D1, ZNF679, CAT, CHRNA6, NOG, UBE3D, NUFIP1, TTYH3, NSMCE3, TOR3A, MZT2A, HDAC10, SIGLEC14, GZMB, TFB2M,
KAT2B, LAX1, DHDDS, PCOLCE, UTP4, CHST12, XAF1, RFX5, PTDSS2, NECAP1, RACGAP1, METRNL, ABI3, TXLNB, SGK1, CLPTM1L, LRPPRC, MMP7, IDH2, CNR1, NACC2, LY75, IQSEC1, FCRL2, LRRC37A2,
MMAB, SMARCAL1, BORCS7, LAMA5, GALK2, KLHDC4, EXOSC3, AKR1C4, TBCEL, TATDN3, TMUB2, FAM53B, PYHIN1, CIZ1, PIBF1, SFXN1, PSPN, PLEKHA2, APOL4, FAM219A, NAXD, CYBRD1, CLEC7A, ACSF2, SCCPDH,
NFIX, TAMALIN, JDP2, IRAK1BP1, EMC9, CEP250, CHMP3, DOK1, SDC3, DOCK2, TVP23A, TGM2, FYN, TMEM14B, LARGE1, SNX27, PAPLN, NLRC5, TCIRG1, SHTN1, YBX3, TRABD, CC2D1A, GGT3P, THEM4,
FHIT, PRDX1, ACTB, ASRGL1, SLC22A5, VRK3, CACNA1A, ZBED5, PRR5L, CLASRP, USP12, LST1, PDGFRB, PHLDB2, CXCL6, LYRM4, RUNX2, TBKBP1, FCHSD1, SERINC3, IFI27L2, NEXN, NOLC1, CHST2, SH2B3,
LRRC23, OLR1, SIPA1L1, NLRP3, TRIM47, EXOSC10, DDX21, B3GALT4, LEMD2, SYT11, TKT, SLFN12, NEO1, DYNC2I2, CMTR2, GGTLC3, ADRB2, ZNF506, ANKIB1, EPHB4, CXCL3, APOBEC3H, RPL5, CMTR1, ANXA4,
CARD9, SIK1, CEP68, HDAC2, AMN1, APOBR, ZBTB32, UTP18, ACKR3, TBC1D13, NID1, IRAK4, LILRA6, GFPT2, PAFAH1B1, TLR3, MTURN, MAST3, PDCD6IP, RAB27B, HLA-DRB3, ZBP1, UVSSA, CDK14, EXOG,
PDGFC, STK24, PAQR4, RBM6, LARGE2, WDR75, SLC5A6, CCL8, IER5L, PDK4, RETSAT, NEMP2, NT5E, PHF14, ASPHD2, TRAP1, AKR1C3, P4HTM, DTHD1, SOCS4, CCT8, TUBB, PARVG, ITK, LDLRAD4,
TTC27, GIPC3, ZNF561, NCBP3, AQP9, VPS18, GSTP1, FUT8, GGTLC2, STAT5B, ARHGAP27, HLA-DOA, CXXC1, HMG20B, TGFA, PPP2R5E, SOX4, BORCS6, HRH1, CAPG, TOMM5, TNFRSF14, AGMAT, POLDIP3, CAPN2,
EMILIN2, ASNSD1, EIF4E3, PDLIM7, GINS3, MYO1F, LDHB, RASSF1, PTPN1, EHMT1, CDR2, ARHGAP22, PRCP, ACAP3, STAMBPL1, ST8SIA6, CA11, MAP4K1, MEX3B, TOR2A, RHBDF2, APIP, GM2A, NETO2, BLM,
FAM43A, ADAM23, AMDHD2, EXT2, SPTBN5, RHOT1, ALDH1B1, RINL, TENT5A, NUDT22, NFKBIA, MCM2, ADHFE1, TYROBP, AP1AR, ABCB6, PKN1, STIMATE, PDE1B, DMPK, SIDT2, NEMP1, SLC43A1, TMEM218, PPP1R21,
CCDC32, MRPL3, POLH, CYP2D6, SUDS3, ZMYM4, CRCP, RPL7L1, TMEM237, GEN1, NMNAT3, CLCN2, DHRS1, EML6
